supraoptic nucleus
Mus musculus, Alliance of Genome Resources curated wild-type expression

Identifier: EMAPA:35843
Parent terms: is a brain nucleus; part of hypothalamus periventricular zone
Aspect: anatomical structure

Genes expressed here (20):
- Tspyl2 (TSPY-like 2): (TS28, immunohistochemistry) PMID:16374801
- Ahi1 (Abelson helper integration site 1): (TS28, immunohistochemistry) PMID:18785627
- Rxfp3 (relaxin family peptide receptor 3): (TS28, RNA in situ) PMID:15351514
- Bsg (basigin): (TS28, RNA in situ) PMID:9572580
- Prkar2a (protein kinase, cAMP dependent regulatory, type II alpha): (TS28, RNA in situ) PMID:2619996
- Fos (Fos proto-oncogene, AP-1 transcription factor subunit): (TS26, immunohistochemistry) PMID:33504846; (TS27, immunohistochemistry) PMID:33504846
- Oxt (oxytocin): (TS27, immunohistochemistry) PMID:33990685; (TS27, immunohistochemistry) PMID:33504846; 6 more
- Tmeff1 (transmembrane protein with EGF-like and two follistatin-like domains 1): (TS28, RNA in situ) PMID:11025219
- Msi1 (musashi RNA-binding protein 1): (TS28, immunohistochemistry) PMID:11588182
- Cthrc1 (collagen triple helix repeat containing 1): (TS28, immunohistochemistry) PMID:23056600
- Cygb (cytoglobin): (TS28, RNA in situ) PMID:16899760
- Dmrtb1 (DMRT-like family B with proline-rich C-terminal, 1): (TS28, RNA in situ) PMID:41630050; (TS26, RNA in situ) PMID:41630050
- Scg5 (secretogranin V): (TS28, RNA in situ) PMID:7824189
- Prkar2b (protein kinase, cAMP dependent regulatory, type II beta): (TS28, RNA in situ) PMID:2619996
- Avp (arginine vasopressin): (TS28, RNA in situ) PMID:8543156; (TS26, immunohistochemistry) PMID:33504846; 7 more
- Pou3f2 (POU domain, class 3, transcription factor 2): (TS27, immunohistochemistry) PMID:9106466; (TS28, immunohistochemistry) PMID:8543156
- Lsamp (limbic system-associated membrane protein): (TS28, knock-in reporter) PMID:24633737
- Msi2 (musashi RNA-binding protein 2): (TS28, immunohistochemistry) PMID:11588182
- Med1 (mediator complex subunit 1): (TS28, RNA in situ) PMID:12270043
- Pou3f4 (POU domain, class 3, transcription factor 4): (TS28, immunohistochemistry) PMID:8543156
